Organism: Xenopus laevis
Source: Alliance of Genome Resources disease annotations
Evidence codes: IEA electronic annotation

Associated genes (2):
- fhl1.L (four and a half LIM domains 1 L homeolog): implicated via orthology, IEA based on FHL1 (Hsa)
- fhl1.S (four and a half LIM domains 1 S homeolog): implicated via orthology, IEA based on FHL1 (Hsa)

Disease: reducing body myopathy 1A
A myopathy that is characterized by by the presence of intracytoplasmic inclusion bodies strongly stained by menadione-linked alpha-glycerophosphate dehydrogenase in the absence of substrate, alpha-glycerophosphate, with infantile or early childhood onset, and that has material basis in mutation in the FHL1 gene on chromosome Xq26.
Identifier: DOID:0080090
Synonyms: RBMX1A; severe X-linked reducing body myopathy 1A with infantile or early childhood onset; severe X-linked reducing body myopathy, early-onset
Parent terms: is a X-linked dominant disease; is a Reducing Body Myopathies
